Ochotona dauurica: curated Gene Ontology annotations
Source: UniProt-GOA
Evidence codes: ISS sequence or structural similarity

mitochondrial inner membrane (cellular component, GO:0005743)
- MT-CYB (Cytochrome b): located in, ISS
